SPINT1 (Homo sapiens): relations recorded in curated interaction databases

SPINT1 interacts with AAGAB (IntAct) [PMID 28877994]; AAK1 (IntAct) [PMID 28877994]; AASDHPPT (IntAct) [PMID 28877994]; ABLIM1 (IntAct) [PMID 28877994]; ACAA1 (IntAct) [PMID 28877994]; ACAT1 (IntAct) [PMID 28877994]; ACLY (IntAct) [PMID 28877994]; ACTC1 (IntAct) [PMID 28877994]; ACTG1 (IntAct) [PMID 28877994]; ACTL8 (IntAct) [PMID 28877994]; ACTN1 (IntAct) [PMID 28877994]; ACTN4 (IntAct) [PMID 28877994]; ACTR1A (IntAct) [PMID 28877994]; ACTR2 (IntAct) [PMID 28877994]; ACTR3 (IntAct) [PMID 28877994]; ADA (IntAct) [PMID 28877994]; ADAM33 (BioGRID) [PMID 32296183]; ADD1 (IntAct) [PMID 28877994]; ADD3 (IntAct) [PMID 28877994]; ADRM1 (IntAct) [PMID 28877994]; AGO2 (IntAct) [PMID 28877994]; AGR3 (IntAct/BioGRID) [PMID 32296183]; AHCY (IntAct) [PMID 28877994]; AHNAK (IntAct) [PMID 28877994]; AHSA1 (IntAct) [PMID 28877994].
SPINT1 interacts with AIMP1 (IntAct) [PMID 28877994]; AIMP2 (IntAct) [PMID 28877994]; ALDOA (IntAct) [PMID 28877994]; ALPG (IntAct) [PMID 28877994]; ALPI (IntAct) [PMID 28877994]; ANXA2 (IntAct) [PMID 28877994]; ANXA7 (IntAct) [PMID 28877994]; AP1B1 (IntAct) [PMID 28877994]; AP1G1 (IntAct) [PMID 28877994]; AP1M1 (IntAct) [PMID 28877994]; AP1M2 (IntAct) [PMID 28877994]; AP2A1 (IntAct) [PMID 28877994]; AP2A2 (IntAct) [PMID 28877994]; AP2B1 (IntAct) [PMID 28877994]; AP2M1 (IntAct) [PMID 28877994]; APOBEC3F (IntAct) [PMID 28877994]; APOE (IntAct) [PMID 28877994]; AQP3 (BioGRID) [PMID 33961781]; ARFGAP1 (IntAct) [PMID 28877994]; ARPC1A (IntAct) [PMID 28877994]; ARPC1B (IntAct) [PMID 28877994]; ARPC2 (IntAct) [PMID 28877994]; ASH2L (IntAct) [PMID 28877994]; ATP1A1 (IntAct) [PMID 28877994]; ATP1B3 (IntAct) [PMID 28877994].
SPINT1 interacts with ATP6AP1 (IntAct) [PMID 28877994]; ATP6V0A1 (IntAct) [PMID 28877994]; ATP6V0D1 (IntAct) [PMID 28877994]; ATP6V1A (IntAct) [PMID 28877994]; ATP6V1C1 (IntAct) [PMID 28877994]; ATXN2L (IntAct) [PMID 28877994]; AURKA (IntAct) [PMID 28877994]; BAG5 (IntAct) [PMID 28877994]; BASP1 (IntAct) [PMID 28877994]; BIN1 (IntAct) [PMID 28877994]; BMP2K (IntAct) [PMID 28877994]; BOD1L1 (IntAct) [PMID 28877994]; BRICD5 (BioGRID) [PMID 33961781]; BST2 (IntAct) [PMID 28877994]; BUB3 (IntAct) [PMID 28877994]; BZW1 (IntAct) [PMID 28877994]; C10orf88 (IntAct) [PMID 28877994]; C1QBP (IntAct) [PMID 28877994]; C1orf198 (IntAct) [PMID 28877994]; C1orf35 (IntAct) [PMID 28877994]; CADM1 (IntAct) [PMID 28877994]; CALCOCO1 (IntAct) [PMID 28877994]; CALCOCO2 (IntAct) [PMID 28877994]; CALD1 (IntAct) [PMID 28877994]; CALR (IntAct) [PMID 28877994].
SPINT1 interacts with CAPRIN1 (IntAct) [PMID 28877994]; CAPZA1 (IntAct) [PMID 28877994]; CAPZA2 (IntAct) [PMID 28877994]; CASK (IntAct) [PMID 28877994]; CCAR2 (IntAct) [PMID 28877994]; CCNY (IntAct) [PMID 28877994]; CCT3 (IntAct) [PMID 28877994]; CCT5 (IntAct) [PMID 28877994]; CCT6A (IntAct) [PMID 28877994]; CCT8 (IntAct) [PMID 28877994]; CD2AP (IntAct) [PMID 28877994]; CD55 (IntAct) [PMID 28877994]; CDCA3 (IntAct) [PMID 28877994]; CDH1 (IntAct) [PMID 28877994]; CEBPA (IntAct) [PMID 28877994]; CFC1 (BioGRID) [PMID 33961781]; CFL1 (IntAct) [PMID 28877994]; CGN (IntAct) [PMID 28877994]; CHMP4B (IntAct) [PMID 28877994]; CHORDC1 (IntAct) [PMID 28877994]; CIAO1 (IntAct) [PMID 28877994]; CIAPIN1 (IntAct) [PMID 28877994]; CKAP4 (IntAct) [PMID 28877994]; CKB (IntAct) [PMID 28877994]; CLDN11 (IntAct/BioGRID) [PMID 32296183].
SPINT1 interacts with CLDND1 (IntAct) [PMID 28877994]; CLEC2B (BioGRID) [PMID 33961781]; CLEC7A (IntAct/BioGRID) [PMID 32296183]; CLINT1 (IntAct) [PMID 28877994]; CLNS1A (IntAct) [PMID 28877994]; CLTA (IntAct) [PMID 28877994]; CLTB (IntAct) [PMID 28877994]; CLTC (IntAct) [PMID 28877994]; CLU (IntAct) [PMID 28877994]; CMAS (IntAct) [PMID 28877994]; CNN2 (IntAct) [PMID 28877994]; CNN3 (IntAct) [PMID 28877994]; CNP (IntAct) [PMID 28877994]; CNTN4 (IntAct) [PMID 28877994]; COBL (IntAct) [PMID 28877994]; COBLL1 (IntAct) [PMID 28877994]; COPG1 (IntAct) [PMID 28877994]; COPS3 (IntAct) [PMID 28877994]; COPS4 (IntAct) [PMID 28877994]; CORO1B (IntAct) [PMID 28877994]; CORO1C (IntAct) [PMID 28877994]; CPNE1 (IntAct) [PMID 28877994]; CPSF3 (IntAct) [PMID 28877994]; CRACD (IntAct) [PMID 28877994]; CRKL (IntAct) [PMID 28877994].
SPINT1 interacts with CSNK1A1 (IntAct) [PMID 28877994]; CSNK1D (IntAct) [PMID 28877994]; CSNK1G3 (IntAct) [PMID 28877994]; CSNK2A1 (IntAct) [PMID 28877994]; CST11 (BioGRID) [PMID 33961781]; CTNNA1 (IntAct) [PMID 28877994]; CTNNB1 (IntAct) [PMID 28877994]; CTNND1 (IntAct) [PMID 28877994]; CTTN (IntAct) [PMID 28877994]; CXADR (IntAct) [PMID 28877994]; CXXC1 (IntAct) [PMID 28877994]; DAB2 (IntAct) [PMID 28877994]; DBN1 (IntAct) [PMID 28877994]; DCAF4 (BioGRID) [PMID 30945288]; DCAF7 (IntAct) [PMID 28877994]; DCP1A (IntAct) [PMID 28877994]; DCP1B (IntAct) [PMID 28877994]; DCUN1D3 (IntAct) [PMID 28877994]; DDX1 (IntAct) [PMID 28877994]; DDX17 (IntAct) [PMID 28877994]; DDX20 (IntAct) [PMID 28877994]; DDX21 (IntAct) [PMID 28877994]; DDX3X (IntAct) [PMID 28877994]; DDX41 (IntAct) [PMID 28877994]; DDX42 (IntAct) [PMID 28877994].
SPINT1 interacts with DDX5 (IntAct) [PMID 28877994]; DDX6 (IntAct) [PMID 28877994]; DENND1A (IntAct) [PMID 28877994]; DHCR7 (IntAct) [PMID 28877994]; DHPS (IntAct) [PMID 28877994]; DHX15 (IntAct) [PMID 28877994]; DICER1 (IntAct) [PMID 28877994]; DLG1 (IntAct) [PMID 28877994]; DLST (IntAct) [PMID 28877994]; DNAJA1 (IntAct) [PMID 28877994]; DNAJA2 (IntAct) [PMID 28877994]; DNAJA3 (IntAct) [PMID 28877994]; DNAJB1 (IntAct) [PMID 28877994]; DNAJB11 (IntAct) [PMID 28877994]; DNAJB12 (IntAct) [PMID 28877994]; DNAJB2 (IntAct) [PMID 28877994]; DNMBP (IntAct) [PMID 28877994]; DPP4 (IntAct) [PMID 28877994]; DRG1 (IntAct) [PMID 28877994]; DSG2 (IntAct) [PMID 28877994]; DSP (IntAct) [PMID 28877994]; EDC3 (IntAct) [PMID 28877994]; EDC4 (IntAct) [PMID 28877994]; EEF1A1 (IntAct) [PMID 28877994]; EEF1D (IntAct) [PMID 28877994].
SPINT1 interacts with EEF1G (IntAct) [PMID 28877994]; EEF2 (IntAct) [PMID 28877994]; EHD1 (IntAct) [PMID 28877994]; EIF2S1 (IntAct) [PMID 28877994]; EIF3A (IntAct) [PMID 28877994]; EIF3B (IntAct) [PMID 28877994]; EIF3D (IntAct) [PMID 28877994]; EIF3G (IntAct) [PMID 28877994]; EIF3H (IntAct) [PMID 28877994]; EIF3I (IntAct) [PMID 28877994]; EIF3J (IntAct) [PMID 28877994]; EIF3M (IntAct) [PMID 28877994]; EIF4A1 (IntAct) [PMID 28877994]; EIF4A3 (IntAct) [PMID 28877994]; EIF4B (IntAct) [PMID 28877994]; EIF4ENIF1 (IntAct) [PMID 28877994]; ELAVL1 (IntAct) [PMID 28877994]; ELSPBP1 (BioGRID) [PMID 33961781]; EMD (IntAct) [PMID 28877994]; EML4 (IntAct) [PMID 28877994]; EMP2 (IntAct) [PMID 28877994]; EPB41L1 (IntAct) [PMID 28877994]; EPB41L2 (IntAct) [PMID 28877994]; EPB41L5 (IntAct) [PMID 28877994]; EPCAM (IntAct) [PMID 28877994].
SPINT1 interacts with EPN1 (IntAct) [PMID 28877994]; EPN3 (IntAct) [PMID 28877994]; EPRS1 (IntAct) [PMID 28877994]; EPS15 (IntAct) [PMID 28877994]; EPS15L1 (IntAct) [PMID 28877994]; EPS8L2 (IntAct) [PMID 28877994]; EPSTI1 (IntAct) [PMID 28877994]; ERAL1 (IntAct) [PMID 28877994]; ERLIN1 (IntAct) [PMID 28877994]; ERLIN2 (IntAct) [PMID 28877994]; ERP44 (IntAct) [PMID 28877994]; ESR2 (BioGRID) [PMID 29509190]; EXOSC7 (IntAct) [PMID 28877994]; EXOSC8 (IntAct) [PMID 28877994]; EZR (IntAct) [PMID 28877994]; FAM221A (IntAct) [PMID 28877994]; FAM3C (IntAct/BioGRID) [PMID 32296183]; FARP1 (IntAct) [PMID 28877994]; FASN (IntAct) [PMID 28877994]; FBXO2 (BioGRID) [PMID 33961781]; FBXO22 (IntAct) [PMID 28877994]; FCHO2 (IntAct) [PMID 28877994]; FDFT1 (IntAct) [PMID 28877994]; FH (IntAct) [PMID 28877994]; FLII (IntAct) [PMID 28877994].
SPINT1 interacts with FLNA (IntAct) [PMID 28877994]; FLOT1 (IntAct) [PMID 28877994]; FLOT2 (IntAct) [PMID 28877994]; FMNL2 (IntAct) [PMID 28877994]; FMR1 (IntAct) [PMID 28877994]; FN3K (IntAct) [PMID 28877994]; FOLR1 (IntAct) [PMID 28877994]; FOXK1 (BioGRID) [PMID 33961781]; FOXK2 (BioGRID) [PMID 33961781]; FUS (IntAct) [PMID 28877994]; FXR1 (IntAct) [PMID 28877994]; G3BP1 (IntAct) [PMID 28877994]; G3BP2 (IntAct) [PMID 28877994]; GAK (IntAct) [PMID 28877994]; GANAB (IntAct) [PMID 28877994]; GAPDH (IntAct) [PMID 28877994]; GDI2 (IntAct) [PMID 28877994]; GEMIN2 (IntAct) [PMID 28877994]; GEMIN4 (IntAct) [PMID 28877994]; GEMIN5 (IntAct) [PMID 28877994]; GEMIN8 (IntAct) [PMID 28877994]; GGH (IntAct) [PMID 28877994]; GIPC1 (IntAct) [PMID 28877994]; GJA1 (IntAct) [PMID 28877994]; GLDC (IntAct) [PMID 28877994].
SPINT1 interacts with GLG1 (IntAct) [PMID 28877994]; GLRX3 (IntAct) [PMID 28877994]; GNA11 (IntAct) [PMID 28877994]; GNA13 (IntAct) [PMID 28877994]; GNAI2 (IntAct) [PMID 28877994]; GNAI3 (IntAct) [PMID 28877994]; GNAQ (IntAct) [PMID 28877994]; GNAS (IntAct) [PMID 28877994]; GNB1 (IntAct) [PMID 28877994]; GNB2 (IntAct) [PMID 28877994]; GNPDA1 (IntAct) [PMID 28877994]; GPC1 (IntAct) [PMID 28877994]; GPC3 (IntAct) [PMID 28877994]; GPRC5A (IntAct) [PMID 28877994]; GPRC5C (IntAct) [PMID 28877994]; GSN (IntAct) [PMID 28877994]; GTF2I (IntAct) [PMID 28877994]; GULP1 (IntAct) [PMID 28877994]; GXYLT1 (BioGRID) [PMID 33961781]; GZMH (BioGRID) [PMID 33961781]; H1-2 (IntAct) [PMID 28877994]; H1-5 (IntAct) [PMID 28877994]; HADHA (IntAct) [PMID 28877994]; HADHB (IntAct) [PMID 28877994]; HCFC1 (IntAct) [PMID 28877994].
SPINT1 interacts with HDLBP (IntAct) [PMID 28877994]; HELZ (IntAct) [PMID 28877994]; HGFAC (BIND/IntAct/DIP/BioGRID/HPRD) [PMID 11013244, 15713485, 20004165, 33961781]; HIP1 (IntAct) [PMID 28877994]; HLA-A (IntAct) [PMID 28877994]; HLA-G (BioGRID) [PMID 33961781]; HMGB1 (IntAct/BioGRID) [PMID 29721183]; HNRNPA0 (IntAct) [PMID 28877994]; HNRNPA1 (IntAct) [PMID 28877994]; HNRNPA2B1 (IntAct) [PMID 28877994]; HNRNPA3 (IntAct) [PMID 28877994]; HNRNPAB (IntAct) [PMID 28877994]; HNRNPC (IntAct) [PMID 28877994]; HNRNPD (IntAct) [PMID 28877994]; HNRNPDL (IntAct) [PMID 28877994]; HNRNPF (IntAct) [PMID 28877994]; HNRNPH3 (IntAct) [PMID 28877994]; HNRNPK (IntAct) [PMID 28877994]; HNRNPL (IntAct) [PMID 28877994]; HNRNPM (IntAct) [PMID 28877994]; HSD17B4 (IntAct) [PMID 28877994]; HSDL2 (IntAct) [PMID 28877994]; HSP90AA1 (IntAct) [PMID 28877994]; HSP90AB1 (IntAct) [PMID 28877994]; HSP90B1 (IntAct) [PMID 28877994].
SPINT1 interacts with HSPA1A (IntAct) [PMID 28877994]; HSPA1B (IntAct) [PMID 28877994]; HSPA5 (IntAct) [PMID 28877994]; HSPA8 (IntAct) [PMID 28877994]; HSPA9 (IntAct) [PMID 28877994]; HSPBP1 (IntAct) [PMID 28877994]; HSPD1 (IntAct) [PMID 28877994]; HSPH1 (IntAct) [PMID 28877994]; HYCC1 (IntAct) [PMID 28877994]; IARS1 (IntAct) [PMID 28877994]; IDH1 (IntAct) [PMID 28877994]; IGF2BP1 (IntAct) [PMID 28877994]; IGF2BP2 (IntAct) [PMID 28877994]; IGF2BP3 (IntAct) [PMID 28877994]; ILF2 (IntAct) [PMID 28877994]; INPP5A (IntAct) [PMID 28877994]; IQGAP1 (IntAct) [PMID 28877994]; ITM2B (IntAct) [PMID 28877994]; JUP (IntAct) [PMID 28877994]; KCTD3 (IntAct) [PMID 28877994]; KHDRBS1 (IntAct) [PMID 28877994]; KHSRP (IntAct) [PMID 28877994]; KIF5B (IntAct) [PMID 28877994]; KIN (IntAct) [PMID 28877994]; KLK15 (BioGRID) [PMID 33961781].
SPINT1 interacts with KPNA1 (IntAct) [PMID 28877994]; KPNA3 (IntAct) [PMID 28877994]; KPNB1 (IntAct) [PMID 28877994]; KRTAP1-3 (IntAct/BioGRID) [PMID 32296183]; LACTB (IntAct) [PMID 28877994]; LAD1 (IntAct) [PMID 28877994]; LARP1 (IntAct) [PMID 28877994]; LASP1 (IntAct) [PMID 28877994]; LDHA (IntAct) [PMID 28877994]; LDHB (IntAct) [PMID 28877994]; LDLRAD1 (BioGRID) [PMID 33961781]; LGALS8 (IntAct) [PMID 28877994]; LIMA1 (IntAct) [PMID 28877994]; LIMCH1 (IntAct) [PMID 28877994]; LMNA (IntAct) [PMID 28877994]; LMNB1 (IntAct) [PMID 28877994]; LMO7 (IntAct) [PMID 28877994]; LRPAP1 (IntAct) [PMID 28877994]; LRPPRC (IntAct) [PMID 28877994]; LRRC59 (IntAct) [PMID 28877994]; LSM11 (IntAct) [PMID 28877994]; LSM14A (IntAct) [PMID 28877994]; LUZP1 (IntAct) [PMID 28877994]; LY86 (BioGRID) [PMID 33961781]; LYPD4 (BioGRID) [PMID 33961781].
SPINT1 interacts with MAL (IntAct/BioGRID) [PMID 32296183]; MALSU1 (IntAct) [PMID 28877994]; MAP4 (IntAct) [PMID 28877994]; MAP7D2 (IntAct) [PMID 28877994]; MAPK1 (IntAct) [PMID 28877994]; MAPK12 (BioGRID) [PMID 35831314]; MAPK14 (IntAct) [PMID 28877994]; MARCKS (IntAct) [PMID 28877994]; MARCKSL1 (IntAct) [PMID 28877994]; MATR3 (IntAct) [PMID 28877994]; MCM3 (IntAct) [PMID 28877994]; MCM5 (IntAct) [PMID 28877994]; MDH1 (IntAct) [PMID 28877994]; MDH2 (IntAct) [PMID 28877994]; MED4 (IntAct) [PMID 28877994]; MFGE8 (IntAct) [PMID 28877994]; MICALL1 (IntAct) [PMID 28877994]; MISP (IntAct) [PMID 28877994]; MOCOS (IntAct) [PMID 28877994]; MOV10 (IntAct) [PMID 28877994]; MPRIP (IntAct) [PMID 28877994]; MSI2 (IntAct) [PMID 28877994]; MTUS1 (IntAct) [PMID 28877994]; MTUS2 (IntAct) [PMID 28877994]; MVP (IntAct) [PMID 28877994].
SPINT1 interacts with MYH9 (IntAct) [PMID 28877994]; MYL12B (IntAct) [PMID 28877994]; MYL6 (IntAct) [PMID 28877994]; MYO18A (IntAct) [PMID 28877994]; MYO1B (IntAct) [PMID 28877994]; MYO1D (IntAct) [PMID 28877994]; MYO6 (IntAct) [PMID 28877994]; MYOF (IntAct) [PMID 28877994]; NAAA (BioGRID) [PMID 33961781]; NACA (IntAct) [PMID 28877994]; NAGK (IntAct) [PMID 28877994]; NAP1L1 (IntAct) [PMID 28877994]; NAPA (IntAct) [PMID 28877994]; NAPG (IntAct) [PMID 28877994]; NCBP1 (IntAct) [PMID 28877994]; NCL (IntAct) [PMID 28877994]; NDE1 (IntAct) [PMID 28877994]; NDUFS2 (IntAct) [PMID 28877994]; NECAP1 (IntAct) [PMID 28877994]; NHERF2 (IntAct) [PMID 28877994]; NLGN3 (IntAct/BioGRID) [PMID 25464930]; NPM1 (IntAct) [PMID 28877994]; NRG1 (BioGRID) [PMID 33961781]; NSF (IntAct) [PMID 28877994]; NUDC (IntAct) [PMID 28877994].
SPINT1 interacts with NUFIP2 (IntAct) [PMID 28877994]; NUMB (IntAct) [PMID 28877994]; NWD1 (IntAct) [PMID 28877994]; OAS1 (IntAct) [PMID 28877994]; OAT (IntAct) [PMID 28877994]; OCLN (IntAct) [PMID 28877994]; OCRL (IntAct) [PMID 28877994]; OGT (IntAct) [PMID 28877994]; OLA1 (IntAct) [PMID 28877994]; OSBPL8 (IntAct) [PMID 28877994]; P4HB (IntAct) [PMID 28877994]; PA2G4 (IntAct) [PMID 28877994]; PABPC1 (IntAct) [PMID 28877994]; PACSIN2 (IntAct) [PMID 28877994]; PAICS (IntAct) [PMID 28877994]; PALM (IntAct) [PMID 28877994]; PALM2AKAP2 (IntAct) [PMID 28877994]; PALM3 (IntAct) [PMID 28877994]; PALS1 (IntAct) [PMID 28877994]; PATL1 (IntAct) [PMID 28877994]; PAWR (IntAct) [PMID 28877994]; PBXIP1 (IntAct) [PMID 28877994]; PCBP1 (IntAct) [PMID 28877994]; PCBP2 (IntAct) [PMID 28877994]; PCNA (IntAct) [PMID 28877994].
SPINT1 interacts with PCYT1A (IntAct) [PMID 28877994]; PDHA1 (IntAct) [PMID 28877994]; PDLIM1 (IntAct) [PMID 28877994]; PDLIM2 (IntAct) [PMID 28877994]; PGD (IntAct) [PMID 28877994]; PGK1 (IntAct) [PMID 28877994]; PHB2 (IntAct) [PMID 28877994]; PHGDH (IntAct) [PMID 28877994]; PICALM (IntAct) [PMID 28877994]; PIK3C2A (IntAct) [PMID 28877994]; PLBD1 (IntAct) [PMID 28877994]; PLEKHA7 (IntAct) [PMID 28877994]; PLEKHG3 (IntAct) [PMID 28877994]; PLIN3 (IntAct) [PMID 28877994]; PLS1 (IntAct) [PMID 28877994]; PLS3 (IntAct) [PMID 28877994]; PNN (IntAct) [PMID 28877994]; POLDIP2 (IntAct) [PMID 28877994]; PON2 (IntAct) [PMID 28877994]; POTEE (IntAct) [PMID 28877994]; PPA1 (IntAct) [PMID 28877994]; PPL (IntAct) [PMID 28877994]; PPME1 (IntAct) [PMID 28877994]; PPP1CA (IntAct) [PMID 28877994]; PPP1CB (IntAct) [PMID 28877994].
SPINT1 interacts with PPP1R12A (IntAct) [PMID 28877994]; PPP1R9B (IntAct) [PMID 28877994]; PPP2CB (IntAct) [PMID 28877994]; PPP2R1A (IntAct) [PMID 28877994]; PRG2 (BioGRID) [PMID 33961781]; PRKACA (IntAct) [PMID 28877994]; PRKAG1 (IntAct) [PMID 28877994]; PRMT1 (IntAct) [PMID 28877994]; PRMT5 (IntAct) [PMID 28877994]; PROCR (IntAct) [PMID 28877994]; PRPSAP2 (IntAct) [PMID 28877994]; PRSS8 (IntAct) [PMID 28877994]; PSMC5 (IntAct) [PMID 28877994]; PSMC6 (IntAct) [PMID 28877994]; PSMD11 (IntAct) [PMID 28877994]; PSMD13 (IntAct) [PMID 28877994]; PSMD6 (IntAct) [PMID 28877994]; PSMD7 (IntAct) [PMID 28877994]; PTBP1 (IntAct) [PMID 28877994]; PURA (IntAct) [PMID 28877994]; QARS1 (IntAct) [PMID 28877994]; QPRT (IntAct) [PMID 28877994]; RAE1 (IntAct) [PMID 28877994]; RAI14 (IntAct) [PMID 28877994]; RALBP1 (IntAct) [PMID 28877994].
SPINT1 interacts with RALY (IntAct) [PMID 28877994]; RARS1 (IntAct) [PMID 28877994]; RBBP5 (IntAct) [PMID 28877994]; RBM4 (IntAct) [PMID 28877994]; RCN1 (IntAct) [PMID 28877994]; RDX (IntAct) [PMID 28877994]; REPS1 (IntAct) [PMID 28877994]; RFC4 (IntAct) [PMID 28877994]; RNH1 (IntAct) [PMID 28877994]; RP2 (IntAct) [PMID 28877994]; RPL4 (IntAct) [PMID 28877994]; RPL5 (IntAct) [PMID 28877994]; RPL6 (IntAct) [PMID 28877994]; RPLP0 (IntAct) [PMID 28877994]; RPN1 (IntAct) [PMID 28877994]; RPRD1B (IntAct) [PMID 28877994]; RPSA (IntAct) [PMID 28877994]; RRBP1 (IntAct) [PMID 28877994]; RSPRY1 (IntAct) [PMID 28877994]; RTF2 (IntAct) [PMID 28877994]; SAFB (IntAct) [PMID 28877994]; SDC4 (IntAct) [PMID 28877994]; SDF2L1 (BioGRID) [PMID 33961781]; SEC13 (IntAct) [PMID 28877994]; SEC23A (IntAct) [PMID 28877994].
SPINT1 interacts with SEC23B (IntAct) [PMID 28877994]; SEC24C (IntAct) [PMID 28877994]; SEH1L (IntAct) [PMID 28877994]; SEMA7A (IntAct) [PMID 28877994]; SEPHS1 (IntAct) [PMID 28877994]; SEPTIN2 (IntAct) [PMID 28877994]; SEPTIN7 (IntAct) [PMID 28877994]; SERPINB1 (IntAct) [PMID 28877994]; SERPINH1 (IntAct) [PMID 28877994]; SET (IntAct) [PMID 28877994]; SETD1A (IntAct) [PMID 28877994]; SF1 (IntAct) [PMID 28877994]; SFPQ (IntAct) [PMID 28877994]; SGF29 (IntAct) [PMID 28877994]; SGTA (IntAct) [PMID 28877994]; SH3GL1 (IntAct) [PMID 28877994]; SH3KBP1 (IntAct) [PMID 28877994]; SHKBP1 (IntAct) [PMID 28877994]; SIPA1L3 (IntAct) [PMID 28877994]; SLBP (IntAct) [PMID 28877994]; SLC2A1 (IntAct) [PMID 28877994]; SLC2A3 (IntAct) [PMID 28877994]; SLC38A7 (IntAct/BioGRID) [PMID 32296183]; SLC3A2 (IntAct) [PMID 28877994]; SMCO4 (IntAct/BioGRID) [PMID 32296183].
SPINT1 interacts with SMN1 (IntAct) [PMID 28877994]; SMN2 (IntAct) [PMID 28877994]; SMPDL3B (IntAct) [PMID 28877994]; SMTN (IntAct) [PMID 28877994]; SNRNP70 (IntAct) [PMID 28877994]; SNW1 (IntAct) [PMID 28877994]; SNX9 (IntAct) [PMID 28877994]; SORBS1 (IntAct) [PMID 28877994]; SORBS2 (IntAct) [PMID 28877994]; SORBS3 (IntAct) [PMID 28877994]; SORD (IntAct) [PMID 28877994]; SPECC1 (IntAct) [PMID 28877994]; SPECC1L (IntAct) [PMID 28877994]; SPTAN1 (IntAct) [PMID 28877994]; SPTBN1 (IntAct) [PMID 28877994]; SQSTM1 (IntAct) [PMID 28877994]; SRC (IntAct) [PMID 28877994]; SRRM2 (IntAct) [PMID 28877994]; SRRT (IntAct) [PMID 28877994]; SSB (IntAct) [PMID 28877994]; SSR1 (IntAct) [PMID 28877994]; ST14 (BioGRID/HPRD) [PMID 10373425]; ST8SIA5 (BioGRID) [PMID 33961781]; STARD10 (IntAct) [PMID 28877994]; STOML2 (IntAct) [PMID 28877994].
SPINT1 interacts with STON2 (IntAct) [PMID 28877994]; STRAP (IntAct) [PMID 28877994]; STUB1 (IntAct) [PMID 28877994]; STX3 (IntAct) [PMID 28877994]; SUGP1 (IntAct) [PMID 28877994]; SUGT1 (IntAct) [PMID 28877994]; SYNCRIP (IntAct) [PMID 28877994]; SYNJ1 (IntAct) [PMID 28877994]; SYNPO (IntAct) [PMID 28877994]; TALDO1 (IntAct) [PMID 28877994]; TARDBP (IntAct) [PMID 28877994]; TBC1D2 (IntAct) [PMID 28877994]; TBC1D4 (IntAct) [PMID 28877994]; TBL1XR1 (IntAct) [PMID 28877994]; TBL2 (IntAct) [PMID 28877994]; TCEA1 (IntAct) [PMID 28877994]; TCOF1 (IntAct) [PMID 28877994]; TENT5A (IntAct/BioGRID/HPRD) [PMID 15231748]; TF (IntAct/BioGRID) [PMID 32296183]; TFG (IntAct) [PMID 28877994]; TFRC (IntAct) [PMID 28877994]; THG1L (IntAct) [PMID 28877994]; THOC6 (IntAct) [PMID 28877994]; TIMM50 (IntAct) [PMID 28877994]; TJP1 (IntAct) [PMID 28877994].
SPINT1 interacts with TJP2 (IntAct) [PMID 28877994]; TJP3 (IntAct) [PMID 28877994]; TM2D3 (BioGRID) [PMID 33961781]; TMEM106A (BioGRID) [PMID 33961781]; TMEM109 (IntAct/BioGRID) [PMID 32296183]; TMEM190 (IntAct/BioGRID) [PMID 32296183]; TMEM43 (IntAct) [PMID 28877994]; TMEM97 (IntAct/BioGRID) [PMID 32296183]; TMOD1 (IntAct) [PMID 28877994]; TMOD3 (IntAct) [PMID 28877994]; TMPO (IntAct) [PMID 28877994]; TNKS1BP1 (IntAct) [PMID 28877994]; TNRC6A (IntAct) [PMID 28877994]; TNRC6B (IntAct) [PMID 28877994]; TOM1 (IntAct) [PMID 28877994]; TOMM40 (IntAct) [PMID 28877994]; TPM1 (IntAct) [PMID 28877994]; TRIM28 (IntAct) [PMID 28877994]; TRIOBP (IntAct) [PMID 28877994]; TSPAN33 (IntAct/BioGRID) [PMID 32296183]; TUBA1B (IntAct) [PMID 28877994]; TUFM (IntAct) [PMID 28877994]; TWF1 (IntAct) [PMID 28877994]; TWF2 (IntAct) [PMID 28877994]; UACA (IntAct) [PMID 28877994].
SPINT1 interacts with UBB (IntAct) [PMID 28877994]; UBQLN2 (IntAct/BioGRID) [PMID 32296183]; UBQLN4 (IntAct/BioGRID/HPRD) [PMID 16713569]; UBXN1 (IntAct) [PMID 28877994]; UBXN6 (BioGRID) [PMID 35831314]; UNC45A (IntAct) [PMID 28877994]; UPK1B (IntAct/BioGRID) [PMID 32296183]; USP5 (IntAct) [PMID 28877994]; USP7 (IntAct) [PMID 28877994]; VAMP5 (IntAct/BioGRID) [PMID 32296183]; VCL (IntAct) [PMID 28877994]; VCP (IntAct) [PMID 28877994]; VIL1 (IntAct) [PMID 28877994]; VPS26A (IntAct) [PMID 28877994]; VPS37B (IntAct) [PMID 28877994]; VSIG4 (BioGRID) [PMID 33961781]; VTA1 (IntAct) [PMID 28877994]; WDR1 (IntAct) [PMID 28877994]; WDR18 (IntAct) [PMID 28877994]; WDR5 (IntAct) [PMID 28877994]; WDR77 (IntAct) [PMID 28877994]; WDR82 (IntAct) [PMID 28877994]; XRCC1 (IntAct) [PMID 28877994]; XRCC5 (IntAct) [PMID 28877994]; XRCC6 (IntAct) [PMID 28877994].
SPINT1 interacts with XRN1 (IntAct) [PMID 28877994]; XRN2 (IntAct) [PMID 28877994]; YAP1 (IntAct) [PMID 28877994]; YBX1 (IntAct) [PMID 28877994]; YES1 (IntAct) [PMID 28877994]; YWHAE (IntAct) [PMID 28877994]; ZBED1 (IntAct) [PMID 28877994]; ZCCHC3 (IntAct) [PMID 28877994]; ZNF250 (IntAct/BioGRID) [PMID 26186194, 28514442, 33961781]; ZNF703 (IntAct) [PMID 28877994].